Disease: hypertension and brachydactyly syndrome
Species: Rattus norvegicus
Database: Rat Genome Database disease ontology annotations
Description: A syndrome characterized by brachydactyly type E, severe salt-independent but age-dependent hypertension, an increased fibroblast growth rate, neurovascular contact at the rostral-ventrolateral medulla, altered baroreflex blood pressure regulation, and increased risk of stroke when untreated that has material basis in heterozygous mutation in PDE3A on 12p12.2.
Identifier: DOID:0111247
Synonyms: Bilginturan brachydactyly; Bilginturan syndrome; BRACHYDACTYLY-ARTERIAL HYPERTENSION SYNDROME; brachydactyly type E with short stature and hypertension; brachydactyly with hypertension; HTNB
Parent terms: is a brachydactyly; is a autosomal dominant disease; is a hypertension; is a syndrome
Evidence codes: ISO sequence orthology

Genes annotated directly (1):
- Pde3a (phosphodiesterase 3A): ISO from OMIM; ISO from ClinVar PMID:25741868; ISO from CTD PMID:25961942
